# NFYB

Organism: Homo sapiens
Source: miEAA, TransmiR Transcription factors precursor

microRNAs (395):
hsa-mir-101-2, hsa-mir-10392, hsa-mir-10393, hsa-mir-10394, hsa-mir-10395, hsa-mir-103a-1, hsa-mir-103a-2, hsa-mir-10400, hsa-mir-10523, hsa-mir-10525, hsa-mir-106b, hsa-mir-107, hsa-mir-1178, hsa-mir-1180, hsa-mir-1183, hsa-mir-1200, hsa-mir-12118, hsa-mir-12126, hsa-mir-12127, hsa-mir-12136, hsa-mir-1238, hsa-mir-1244-1, hsa-mir-1255a, hsa-mir-1255b-2, hsa-mir-1270,
hsa-mir-1273h, hsa-mir-1276, hsa-mir-128-1, hsa-mir-1289-1, hsa-mir-1290, hsa-mir-1291, hsa-mir-1292, hsa-mir-1293, hsa-mir-1306, hsa-mir-1307, hsa-mir-130a, hsa-mir-130b, hsa-mir-1322, hsa-mir-1343, hsa-mir-143, hsa-mir-145, hsa-mir-1469, hsa-mir-148a, hsa-mir-148b, hsa-mir-153-1, hsa-mir-1537, hsa-mir-1539, hsa-mir-17, hsa-mir-181a-1, hsa-mir-181a-2,
hsa-mir-181b-1, hsa-mir-181b-2, hsa-mir-182, hsa-mir-1827, hsa-mir-183, hsa-mir-185, hsa-mir-18a, hsa-mir-1908, hsa-mir-1909, hsa-mir-191, hsa-mir-1913, hsa-mir-1914, hsa-mir-1976, hsa-mir-19a, hsa-mir-19b-1, hsa-mir-20a, hsa-mir-210, hsa-mir-2110, hsa-mir-2116, hsa-mir-219a-1, hsa-mir-22, hsa-mir-223, hsa-mir-2355, hsa-mir-2467, hsa-mir-25,
hsa-mir-26a-1, hsa-mir-26a-2, hsa-mir-296, hsa-mir-298, hsa-mir-29b-2, hsa-mir-29c, hsa-mir-301a, hsa-mir-301b, hsa-mir-3064, hsa-mir-30a, hsa-mir-30c-1, hsa-mir-30c-2, hsa-mir-30e, hsa-mir-3122, hsa-mir-3125, hsa-mir-3133, hsa-mir-3134, hsa-mir-3137, hsa-mir-3143, hsa-mir-3150a, hsa-mir-3153, hsa-mir-3158-1, hsa-mir-3162, hsa-mir-3163, hsa-mir-3164,
hsa-mir-3165, hsa-mir-3173, hsa-mir-3175, hsa-mir-3178, hsa-mir-3181, hsa-mir-3183, hsa-mir-3188, hsa-mir-3192, hsa-mir-3193, hsa-mir-3198-2, hsa-mir-320b-2, hsa-mir-324, hsa-mir-330, hsa-mir-339, hsa-mir-33a, hsa-mir-33b, hsa-mir-345, hsa-mir-34a, hsa-mir-3614, hsa-mir-3615, hsa-mir-3618, hsa-mir-3646, hsa-mir-3651, hsa-mir-3652, hsa-mir-3654,
hsa-mir-3655, hsa-mir-3658, hsa-mir-3684, hsa-mir-3688-2, hsa-mir-378d-2, hsa-mir-3909, hsa-mir-3913-1, hsa-mir-3913-2, hsa-mir-3916, hsa-mir-3917, hsa-mir-3940, hsa-mir-3942, hsa-mir-425, hsa-mir-4258, hsa-mir-4300, hsa-mir-4308, hsa-mir-4312, hsa-mir-4315-1, hsa-mir-4315-2, hsa-mir-4322, hsa-mir-4329, hsa-mir-4420, hsa-mir-4421, hsa-mir-4423, hsa-mir-4427,
hsa-mir-4440, hsa-mir-4441, hsa-mir-4442, hsa-mir-4444-1, hsa-mir-4449, hsa-mir-4452, hsa-mir-4458, hsa-mir-4471, hsa-mir-4479, hsa-mir-4482, hsa-mir-4485, hsa-mir-449a, hsa-mir-449b, hsa-mir-449c, hsa-mir-4504, hsa-mir-4506, hsa-mir-4511, hsa-mir-4514, hsa-mir-4517, hsa-mir-4519, hsa-mir-451b, hsa-mir-4525, hsa-mir-4530, hsa-mir-4531, hsa-mir-4534,
hsa-mir-454, hsa-mir-4639, hsa-mir-4648, hsa-mir-4653, hsa-mir-4655, hsa-mir-4659a, hsa-mir-4663, hsa-mir-4665, hsa-mir-4666a, hsa-mir-4667, hsa-mir-4676, hsa-mir-4677, hsa-mir-4680, hsa-mir-4690, hsa-mir-4691, hsa-mir-4695, hsa-mir-4709, hsa-mir-4720, hsa-mir-4721, hsa-mir-4726, hsa-mir-4728, hsa-mir-4729, hsa-mir-4736, hsa-mir-4745, hsa-mir-4747,
hsa-mir-4748, hsa-mir-4749, hsa-mir-4753, hsa-mir-4754, hsa-mir-4755, hsa-mir-4761, hsa-mir-4764, hsa-mir-4766, hsa-mir-4774, hsa-mir-4775, hsa-mir-4777, hsa-mir-4779, hsa-mir-4781, hsa-mir-4793, hsa-mir-4796, hsa-mir-4797, hsa-mir-4800, hsa-mir-491, hsa-mir-4999, hsa-mir-5004, hsa-mir-5047, hsa-mir-5088, hsa-mir-5187, hsa-mir-5191, hsa-mir-548bb,
hsa-mir-548c, hsa-mir-548d-1, hsa-mir-548e, hsa-mir-548f-3, hsa-mir-548k, hsa-mir-548l, hsa-mir-548p, hsa-mir-548s, hsa-mir-549a, hsa-mir-550a-1, hsa-mir-5581, hsa-mir-5582, hsa-mir-564, hsa-mir-568, hsa-mir-5687, hsa-mir-5688, hsa-mir-5690, hsa-mir-5692c-2, hsa-mir-5697, hsa-mir-5701-1, hsa-mir-5706, hsa-mir-571, hsa-mir-575, hsa-mir-581, hsa-mir-583,
hsa-mir-591, hsa-mir-593, hsa-mir-597, hsa-mir-598, hsa-mir-600, hsa-mir-603, hsa-mir-6077, hsa-mir-6079, hsa-mir-609, hsa-mir-613, hsa-mir-6132, hsa-mir-6133, hsa-mir-615, hsa-mir-616, hsa-mir-620, hsa-mir-625, hsa-mir-628, hsa-mir-629, hsa-mir-635, hsa-mir-636, hsa-mir-637, hsa-mir-638, hsa-mir-639, hsa-mir-640, hsa-mir-643,
hsa-mir-647, hsa-mir-6500, hsa-mir-6501, hsa-mir-6504, hsa-mir-651, hsa-mir-6515, hsa-mir-6529, hsa-mir-658, hsa-mir-664b, hsa-mir-6719, hsa-mir-6721, hsa-mir-6727, hsa-mir-6728, hsa-mir-6729, hsa-mir-6731, hsa-mir-6734, hsa-mir-6735, hsa-mir-6737, hsa-mir-6739, hsa-mir-6741, hsa-mir-6742, hsa-mir-6746, hsa-mir-6747, hsa-mir-6749, hsa-mir-6750,
hsa-mir-6751, hsa-mir-6752, hsa-mir-6754, hsa-mir-6757, hsa-mir-6759, hsa-mir-6761, hsa-mir-6762, hsa-mir-6764, hsa-mir-6766, hsa-mir-6767, hsa-mir-6768, hsa-mir-6774, hsa-mir-6777, hsa-mir-6778, hsa-mir-6783, hsa-mir-6784, hsa-mir-6785, hsa-mir-6786, hsa-mir-6790, hsa-mir-6791, hsa-mir-6793, hsa-mir-6794, hsa-mir-6795, hsa-mir-6796, hsa-mir-6798,
hsa-mir-6799, hsa-mir-6800, hsa-mir-6801, hsa-mir-6802, hsa-mir-6803, hsa-mir-6804, hsa-mir-6805, hsa-mir-6810, hsa-mir-6812, hsa-mir-6816, hsa-mir-6818, hsa-mir-6819, hsa-mir-6820, hsa-mir-6821, hsa-mir-6824, hsa-mir-6825, hsa-mir-6832, hsa-mir-6833, hsa-mir-6834, hsa-mir-6838, hsa-mir-6839, hsa-mir-6840, hsa-mir-6842, hsa-mir-6843, hsa-mir-6848,
hsa-mir-6851, hsa-mir-6854, hsa-mir-6855, hsa-mir-6871, hsa-mir-6873, hsa-mir-6877, hsa-mir-6878, hsa-mir-6879, hsa-mir-6883, hsa-mir-6884, hsa-mir-6885, hsa-mir-6889, hsa-mir-6890, hsa-mir-6891, hsa-mir-7-1, hsa-mir-7106, hsa-mir-7107, hsa-mir-7109, hsa-mir-7112, hsa-mir-7113, hsa-mir-7114, hsa-mir-761, hsa-mir-7703, hsa-mir-7706, hsa-mir-7845,
hsa-mir-7854, hsa-mir-7856, hsa-mir-7974, hsa-mir-7976, hsa-mir-8055, hsa-mir-8066, hsa-mir-8086, hsa-mir-9-1, hsa-mir-922, hsa-mir-92a-1, hsa-mir-92b, hsa-mir-93, hsa-mir-933, hsa-mir-935, hsa-mir-942, hsa-mir-944, hsa-mir-96, hsa-mir-9718, hsa-mir-9898, hsa-mir-9899
